polyprenol dehydrogenase (NAD+) activity
Mus musculus, Gene Ontology annotations

Catalysis of the reaction: a di-trans,poly-cis-polyprenol + NAD+ = a di-trans,poly-cis-polyprenal + NADH + H+.

Identifier: GO:0160196
Parent terms: is a oxidoreductase activity, acting on the CH-CH group of donors, NAD or NADP as acceptor
Aspect: molecular function
Evidence codes: IEA electronic annotation; ISO sequence orthology; ISS sequence or structural similarity

Genes annotated directly (1):
- Dhrsx (dehydrogenase/reductase X linked): enables, ISS; IEA; ISO
